# Cerebellar Hypoplasia

Organism: Homo sapiens
Source: DisGeNET, all sources
Class: Congenital Abnormality

Score 0.3 or more (5):
- VLDLR (very low density lipoprotein receptor)
- MAB21L1 (mab-21 like 1)
- ATAD3A (ATPase family AAA domain containing 3A)
- NMNAT2 (nicotinamide nucleotide adenylyltransferase 2)
- PIGU (phosphatidylinositol glycan anchor biosynthesis class U)

Score 0.1 to 0.3 (184):
OPHN1, CASK, RELN, ITPR1, PAFAH1B1, VRK1, POMT2, RARS2, DKC1, PI4KA, PMM2, WNT1, ADGRG1, POMT1, WDR37, FKRP, TSEN54, ABAT, AHCY, ASNS, ATP2B3, ATP5F1A, ATP6V1A, ATP6V1E1, BUB1B,
CACNA1A, CDC42, CDK5, CENPE, CENPF, COL3A1, COL4A1, CSF1R, CTNNA2, DAG1, DHFR, ERCC1, ERCC6, ERF, FKTN, FGFR1, FGFR2, FLG, FLNA, GJB2, GLI3, GPX4, BRF1, L1CAM, LAMB1,
MUSK, MYO5A, NDUFA6, NFIX, NONO, PARN, CHMP1A, PIGA, PLG, MAP2K2, RAC1, RBBP8, SIX3, SLC1A3, SLC25A1, SMARCB1, SMARCE1, SON, TERC, TERT, TWIST1, SLC35A2, RNF113A, USP9X, RBM10,
ARID1A, EOMES, PLA2G6, GPAA1, DPM2, CACNA1G, LARGE1, ATG5, CEP104, KIAA0586, FIG4, KIF14, HDAC6, GPHN, STUB1, RXYLT1, TUBB3, YME1L1, STAG2, GJB6, AFG3L2, B4GAT1, CIT, POLR3A, MAN1B1,
USP18, TREX1, RAB3GAP1, MAST1, MAPK8IP3, PMPCA, RHOBTB2, KATNIP, CAMTA1, BICD2, MACF1, ATP6V0A2, C2CD3, PHGDH, TINF2, DISC1, PCLO, CCDC22, GPSM2, GMPPB, SLC25A24, PSAT1, SEPSECS, KCTD3, MBTPS2,
PIGT, RTEL1, INPP5K, NDE1, PIGG, MKS1, DYNC2I1, MSTO1, CEP55, CWF19L1, POMGNT1, FLVCR2, PACS1, FRMD4A, VAC14, POLR3B, ERMARD, SNX14, WDR35, IFT80, EPG5, SLC25A19, PIEZO2, ROBO3, SIL1,
ACD, CARS2, ROGDI, DYNC2H1, CSPP1, TCTN2, COASY, TSEN2, TRAPPC9, ATRIP, BLTP1, POMK, TMEM107, MFSD2A, POMGNT2, ATCAY, TUBGCP6, DYNC2I2, MARS2, TBCK, TP53RK, TOE1, WDR81, B3GALNT2, CEP120,
VPS13B, TAPT1, TUBB, PTF1A, CCDST, ARSI, TUBB2B, CRPPA, OCLN

Score below 0.1, mostly text-mined (37):
- TUBA1A (tubulin alpha 1a)
- CHD7 (chromodomain helicase DNA binding protein 7)
- EXOSC3 (exosome component 3)
- WDR73 (WD repeat domain 73)
- AIRE (autoimmune regulator)
- CAT (catalase)
- DCX (doublecortin)
- EN2 (engrailed homeobox 2)
- GAP43 (growth associated protein 43)
- GHRHR (growth hormone releasing hormone receptor)
- IGHD (immunoglobulin heavy constant delta)
- PDX1 (pancreatic and duodenal homeobox 1)
- NTRK1 (neurotrophic receptor tyrosine kinase 1)
- PDGFRB (platelet derived growth factor receptor beta)
- EXOSC9 (exosome component 9)
- POU1F1 (POU class 1 homeobox 1)
- PRL (prolactin)
- PROP1 (PROP paired-like homeobox 1)
- PTK2 (protein tyrosine kinase 2)
- SOD1 (superoxide dismutase 1)
- SRD5A1 (steroid 5 alpha-reductase 1)
- WNT5A (Wnt family member 5A)
- ZIC1 (Zic family zinc finger 1)
- LHX3 (LIM homeobox 3)
- HESX1 (HESX homeobox 1)
- TRIP13 (thyroid hormone receptor interactor 13)
- TPPP (tubulin polymerization promoting protein)
- ZNF423 (zinc finger protein 423)
- RMDN1 (regulator of microtubule dynamics 1)
- RMDN3 (regulator of microtubule dynamics 3)
- SYBU (syntabulin)
- THOC2 (THO complex subunit 2)
- ATAD3B (ATPase family AAA domain containing 3B)
- ZIC4 (Zic family zinc finger 4)
- LHX4 (LIM homeobox 4)
- RMDN2 (regulator of microtubule dynamics 2)
- ASPM (assembly factor for spindle microtubules)

UMLS: C0266470
